PIH1D2 (Homo sapiens): relations recorded in curated interaction databases

PIH1D2 interacts with ANKRD11 (IntAct/BioGRID) [PMID 32296183]; BAG3 (IntAct/BioGRID) [PMID 32296183]; BANP (IntAct/BioGRID) [PMID 32296183]; CBLL2 (IntAct/BioGRID) [PMID 32296183]; CBX8 (IntAct/BioGRID) [PMID 32296183]; CCNL2 (IntAct/BioGRID) [PMID 32296183]; CDC23 (IntAct/BioGRID) [PMID 32296183]; CDCA8 (IntAct/BioGRID) [PMID 32296183]; CDKL3 (IntAct/BioGRID) [PMID 32296183]; CFAP206 (IntAct/BioGRID) [PMID 32296183]; CIT (BioGRID) [PMID 31586073]; COMMD3 (IntAct/BioGRID) [PMID 32296183]; CT55 (IntAct/BioGRID) [PMID 32296183]; CTAG1A (IntAct/BioGRID) [PMID 32296183]; CTAG1B (IntAct/BioGRID) [PMID 32296183]; DES (IntAct/BioGRID) [PMID 32296183]; DPH3 (IntAct/BioGRID) [PMID 25416956, 32296183]; DSCAM (IntAct/BioGRID) [PMID 32296183]; EIF4A2 (IntAct/BioGRID) [PMID 25416956, 31515488]; ENKD1 (IntAct) [PMID 32296183]; EXOSC5 (IntAct/BioGRID) [PMID 32296183]; FRS3 (IntAct/BioGRID) [PMID 32296183]; GFAP (IntAct/BioGRID) [PMID 25416956, 31515488]; GMCL1 (IntAct/BioGRID) [PMID 32296183]; GPRASP2 (IntAct/BioGRID) [PMID 32296183].
PIH1D2 interacts with HES7 (IntAct/BioGRID) [PMID 32296183]; HSF4 (IntAct/BioGRID) [PMID 32296183]; HTRA2 (IntAct) [PMID 32814053]; HTT (IntAct) [PMID 32814053]; IGF2BP3 (IntAct/BioGRID) [PMID 25416956, 31515488]; IQUB (IntAct/BioGRID) [PMID 32296183]; ITGB3BP (IntAct/BioGRID) [PMID 25416956, 31515488, 32296183]; KRTAP12-2 (IntAct/BioGRID) [PMID 32296183]; KRTAP12-4 (IntAct/BioGRID) [PMID 25416956, 32296183]; LAP3 (IntAct/BioGRID) [PMID 32296183]; LMNB1 (IntAct/BioGRID) [PMID 32296183]; MCCD1 (IntAct/BioGRID) [PMID 32296183]; MDFI (IntAct/BioGRID) [PMID 25416956, 32296183]; MED20 (IntAct/BioGRID) [PMID 32296183]; MISP (IntAct/BioGRID) [PMID 32296183]; MRFAP1L1 (IntAct/BioGRID) [PMID 21516116, 25416956, 32296183]; MVP (BioGRID) [PMID 24722188]; NF2 (IntAct) [PMID 32814053]; NFIL3 (IntAct/BioGRID) [PMID 32296183]; NHSL2 (IntAct/BioGRID) [PMID 32296183]; NOTO (IntAct/BioGRID) [PMID 32296183]; NTAQ1 (IntAct/BioGRID) [PMID 32296183]; NXF1 (IntAct/BioGRID) [PMID 32296183]; PBX4 (IntAct/BioGRID) [PMID 32296183]; PLEKHJ1 (IntAct/BioGRID) [PMID 32296183].
PIH1D2 interacts with POLR1C (IntAct/BioGRID) [PMID 32296183]; PRDM6 (IntAct/BioGRID) [PMID 32296183]; PRMT3 (IntAct/BioGRID) [PMID 32296183]; PRPH (IntAct) [PMID 32814053]; RALA (BioGRID) [PMID 24056301]; REL (IntAct/BioGRID) [PMID 25416956, 31515488]; RSPO4 (IntAct/BioGRID) [PMID 32296183]; SDCBP (IntAct/BioGRID) [PMID 32296183]; SERTAD1 (IntAct/BioGRID) [PMID 32296183]; SLPI (IntAct/BioGRID) [PMID 32296183]; SPRED1 (IntAct/BioGRID) [PMID 32296183, 32814053]; SSX3 (IntAct/BioGRID) [PMID 32296183]; SUOX (IntAct/BioGRID) [PMID 32296183]; TAF6 (IntAct/BioGRID) [PMID 32296183]; TASOR2 (IntAct/BioGRID) [PMID 32296183]; TBATA (IntAct/BioGRID) [PMID 32296183]; TCEA2 (IntAct/BioGRID) [PMID 32296183]; TNNI1 (IntAct/BioGRID) [PMID 32296183]; TTC23 (IntAct/BioGRID) [PMID 32296183]; ZBTB1 (IntAct/BioGRID) [PMID 32296183]; ZMAT5 (IntAct/BioGRID) [PMID 32296183]; ZNF185 (IntAct/BioGRID) [PMID 32296183]; ZNF417 (IntAct/BioGRID) [PMID 32296183]; ZNF438 (IntAct/BioGRID) [PMID 32296183]; ZNF688 (IntAct/BioGRID) [PMID 32296183].
PIH1D2 interacts with ZNF785 (BioGRID) [PMID 32296183].
PIH1D2 is in a complex with RUVBL1 (IntAct) [PMID 14681455, 29844425, 31738558]; RUVBL2 (IntAct) [PMID 14681455, 29844425, 31738558]; SPAG1 (IntAct) [PMID 14681455, 29844425, 31738558].